Organism: Rattus norvegicus
Source: Gene Ontology annotations
Aspect: cellular component
Evidence codes: IBA biological aspect of ancestor; IEA electronic annotation; ISO sequence orthology

Genes annotated directly (2):
- Gtpbp3 (GTP binding protein 3): part of, ISO
- Mto1 (mitochondrial tRNA translation optimization 1): part of, IBA; IEA; ISO

GO term: GTPBP3-MTO1 complex
A protein complex consisting of GTP binding protein 3 (GTPBP3) and mitochondrial tRNA translation optimization 1 (MTO1). The complex catalyzes the formation of 5-taurinomethyluridine at wobble position U34 of mitochondrial tRNAs.
Identifier: GO:7770010
Synonyms: 5-taurinomethyluridine-tRNA synthase
Parent terms: is a transferase complex
